Organism: Mus musculus
Source: MSigDB 2026.2.Mm, Mammalian Phenotype Ontology

Members (39):
Acan, Atr, Cacna1s, Ccn2, Ccn3, Ccp110, Cilk1, Cisd2, Col1a1, Col2a1, Creb3l2, Dnah11, Fbn1, Fgf18, Fgfr3, Fgfrl1, Foxh1, Hoxb4, Hspg2, Ifng, Itpk1, Lama5, Loxl3, Nckap1l, Nf1,
Nkx2-1, Nkx3-2, Pdgfa, Ptch1, Pthlh, Ptpn11, Ripply2, Ryr1, Slc35d1, Sox11, Sox5, Tbx18, Uncx, Wnt5a

Set: MP_ABNORMAL_CHEST_MORPHOLOGY
any structural anomaly of the part of the body between the neck and the abdomen
Exact source: MP:0004134
